Organism: Homo sapiens
Source: DSigDB
Evidence: PubChem bioassay activity

Targets (1):
- YES1 (YES proto-oncogene 1, Src family tyrosine kinase): Potency 1.091 uM

Compound: Cabozantinib
